# PAX5 (paired box 5)

Organism: Homo sapiens
Source: ChEA3 tissue library, circulatory
Content: genes co-expressed with the factor in samples of this tissue

Co-expressed genes (300):
WIPF3, NEUROD1, CELF4, CACNA1A, SLITRK5, KCNJ3, CSF2RA, ZNF302, KCNJ2, RRN3P3, FGF23, RASGEF1B, GPM6A, CTRC, CDH7, RP11-570L14.1, B3GAT2, DNAAF1, RBM22P2, MIR9-1HG, BCL2L15, LIPH, CADM1, NEDD4L, MACC1,
RASSF6, FRMPD1, RP11-515E23.1, IZUMO2, APOBEC3D, HS3ST1, HMGB1P39, CNNM2, BACH2, AL354828.2, ACSL6, EMX2, PTMAP5, RHBG, CD3G, CA14, RP11-382D8.5, CPB1, RPS6KA6, FAM161B, TMSB4XP4, MLLT3, MTND2P12, GPR35, RASGRP4,
CMB9-22P13.1, AC016712.1, ZNF578, RP11-791G16.2, RP5-994D16.11, MAST1, ANKRD62, PEAK3, SCIN, ATP1A4, GABRG3, LINC03042, FCRL2, ZNG1E, LAX1, FAM153CP, TMEM105, GNG4, RP11-217O12.1, NEK5, DCP1A, RP11-339B9.1, AL354828.1, PRRG3, TMEM266,
SALL4, PLEKHA3, RNF157, RP11-804M7.1, AC012454.4, SYT14, BCL11A, AC019109.1, RSPH10B2, IAPP, PAQR8, PTCHD1, MTCO1P25, AC005154.7, SRARP, PCDHA9, PCDHGA10, ZNF396, WDR97, HVCN1, CTD-2521M24.4, AC110926.4, MOGAT3, ZNF766, SMIM31,
ABHD1, PTK6, PRR19, CYP3A43, TMEM191C, VRK3, RPL21P135, TAT, GSDMA, RSPH10B, KLRK1, SCLY, FTH1P20, TBC1D7, RP11-586D19.1, RP11-179A10.2, RP11-58E21.1, SUMO4, C9orf78, RP5-859M6.1, ZNF121, AZU1, CDHR4, ZC3H12D, GCNT3,
SLC26A4, SLC15A1, RIC3, B3GALT1, RIMS2, CNR2, RHD, PDE6B, MCOLN2, CAPN12, AC008686.1, UBE2L5, MAS1, DDX25, FLG2, BTN3A2, IGHVII-20-3, RAB12, CHIAP2, MS4A10, RP11-503N18.5, SFT2D3, HNRNPA1P40, RPL12P38, INGX,
SLC5A5, RP4-701O16.5, CA6, CTB-159G17.3, MARVELD3, RP11-358L22.2, ZNF835, PHACTR1, MDS2, CTC-543D15.1, FAM186A, TINCR, SCYL3, MYO15A, GBP1P1, PLD5, OLA1P2, INAVA, RGS16, ZNF843, NLRP12, TOB1, C2orf68, KCNH6, SLC36A2,
ZNF556, EXPH5, SRRM1, FOXD2, SHOX, GP2, CCDC170, SVOP, CFAP251, IRF2BPL, HMGN1P14, KCNJ15, TLR10, AC073065.3, MPZL3, ADD2, STAC2, MYL10, YWHAQP5, LILRA5, ATP6V0D2, EMC3-AS1, BCL2L14, CCT6B, ELAVL3,
MARCKSL1P2, GRAMD2A, ZNF414, WHAMM, BPNT1, CDH12, RP11-451G4.2, CDH3, RPS6P20, BMPR1B, DNAJC28, LYPD5, PTAFR, C16orf54, AICDA, MYT1L, RP11-34P1.1, ADNP, ZNF345, MATK, RP11-209M4.1, DNMT3A, CDC20B, ETFBKMT, LILRA2,
RP11-333E13.4, TNFSF13B, CDC42SE2, HERPUD2, KLLN, PAQR7, ING3, G6PC1, SLC24A4, RP11-617J18.1, CTD-2062F14.2, PRXL2C, MSR1, PRAM1, IL5RA, LIN52, SV2C, FUT2BP, ZNF114, WDR17, HERC2P5, IZUMO1, ZNF268, CYP1A2, POU2F3,
ZNF66, CCNB3P1, SLC25A45, RP11-15G8.1, ZNF385C, RIT1, SFI1, MINAR2, SKIDA1, TMEM145, IQCN, VDAC1P8, HERC2P8, LSM5, SLC4A1, UPB1, FCAR, ZNF321P, EPHA1, KCNJ14, HYPK, MIXL1, BMP3, ABC7-481722F1.1, AC003958.1,
AC005034.2, AC009892.5, AC026185.1, AC134915.1, AZGP1P2, CTD-2206N4.1, DEFB117, GUSBP10, IGHV3OR16-6, IGHV7-40, IGLV1-41, KRT41P, KRTAP1-4, NMS, OR2H4P, OR4A48P, OR4R2P, OR51A2, OR51N1P, OR5J7P, OR6C69P, PRAMEF25, RP1-209B9.2, RP1-249C1.1, RP1-91N13.1
